Organism: Mus musculus
Source: singleCellBase
Tissue: Heart

Markers, PMID 31231540 (1):
- Actn2 (actinin alpha 2)

Cell type: Myocytes, Heart
Papers: Single-cell imaging and transcriptomic analyses of endogenous cardiomyocyte dedifferentiation and cycling
